Relations of Homo sapiens PLSCR3 in MSigDB transcription factor motif sets, through Pathway Commons

PLSCR3 has its expression controlled by ATF4; CREB1; GATA4; HNF1A; LEF1; MAZ; MEIS1; NR3C1; SOX9; SP1.